# vesicleassociated

Organism: Homo sapiens
Source: Harmonizome dataset GeneRIF Biological Term Annotations
Set type: biological term
Association: gene-biological term associations from literature-supported statements describing functions of genes
Measurement: association by literature curation

Genes (15):
CLINT1 GNAQ MYO6 OSBP PRKD3 SNAP23 SNAP25 SNAPIN STX1A TARDBP VAMP1 VAMP2 VAMP3 VAMP7 VAPB
